CHEMOPREVENTIVE AGENT
Homo sapiens, DGIdb

Targets (9):
- CCND1 (cyclin D1): NCI
- GGT1 (gamma-glutamyltransferase 1): NCI
- MGMT (O-6-methylguanine-DNA methyltransferase): NCI
- MUC2 (mucin 2, oligomeric mucus/gel-forming): NCI
- NFE2L2 (NFE2 like bZIP transcription factor 2): NCI
- NOS1 (nitric oxide synthase 1): NCI
- PIK3CB (phosphatidylinositol-4,5-bisphosphate 3-kinase catalytic subunit beta): NCI
- PRKAA1 (protein kinase AMP-activated catalytic subunit alpha 1): NCI
- XDH (xanthine dehydrogenase): NCI
